Disease: acromesomelic dysplasia, Hunter-Thompson type
Species: Rattus norvegicus
Database: Alliance of Genome Resources disease annotations
Description: An acromesomelic dysplasia that has material basis in mutation in AMDH gene which results in normal axial skeleton but fused bones in the located in hand or located in foot.
Identifier: DOID:0080051
Synonyms: acromesomelic dysplasia 2C; acromesomelic dysplasia 2C, Hunter-Thompson type; AMD2C; AMDH
Parent terms: is a autosomal recessive disease; is a acromesomelic dysplasia
Evidence codes: IEA electronic annotation

Associated genes (1):
- Gdf5 (growth differentiation factor 5): implicated via orthology, IEA based on GDF5 (Hsa), Gdf5 (Mmu)
